Organism: Arabidopsis thaliana
Source: Gene Ontology annotations
Aspect: cellular component
Evidence codes: IDA direct assay

Genes annotated directly (9):
- ANNAT1 (annexin 1): located in, IDA PMID:32849711
- AT1G71410 (ARM repeat superfamily protein): located in, IDA PMID:28751315
- AT5G49680 (SABRE-like protein): located in, IDA PMID:14675453
- COW1 (Sec14p-like phosphatidylinositol transfer family protein): located in, IDA PMID:15728190
- PI-4KBETA1 (phosphatidylinositol 4-OH kinase beta1): located in, IDA PMID:16567499
- RABA4B (RAB GTPase homolog A4B): located in, IDA PMID:24116145
- RHD4 (Phosphoinositide phosphatase family protein): located in, IDA PMID:24116145
- SPI (BEACH-DOMAIN HOMOLOG A1): located in, IDA PMID:33881536
- XIK (myosin family protein with Dil): located in, IDA PMID:24116145

GO term: root hair tip
The tip portion of an outgrowth of a root epidermal cell.
Identifier: GO:0035619
Synonyms: root hair cell tip
Parent terms: is a cell tip; part of root hair
